Organism: Homo sapiens
Source: Harmonizome dataset GeneRIF Biological Term Annotations
Set type: biological term
Association: gene-biological term associations from literature-supported statements describing functions of genes
Measurement: association by literature curation

Genes (12):
MAPK14, SREBF1, PLAT, IL10, VWF, HMGCR, F3, CETP, CYP2C9, SELP, ID3, ABCB1

Gene set: fluvastatin
